Phenotype: Dysplastic sacrum
Species: Homo sapiens
Database: Human Phenotype Ontology gene annotations
Description: A developmental defect of the sacrum characterized by partial or disordered development of the sacrum in which portions of the sacrum, which normally is formed by fusion of five sacral vertebrae S1-S5, fail to form or fail to form normally.
Identifier: HP:0008455
Synonyms: Absence of some of the sacral and coccygeal bones; Partial sacral agenesis; Sacral dysgenesis
Parent terms: is a Abnormal sacrum morphology

Genes with this phenotype in their diseases (2):
- PAM16 (presequence translocase associated motor 16): autosomal recessive spondylometaphyseal dysplasia, Megarbane type (OMIM:613320)
- ZFX (zinc finger protein X-linked): intellectual developmental disorder, X-linked, syndromic 37 (OMIM:301118, 1/18)
